GO term: outer mucus layer
Species: Rattus norvegicus
Database: Gene Ontology annotations
Description: The outer of two mucus layers secreted by epithelial cells in the colon; the outer mucus layer is loosely packed and can be colonized by bacteria.
Identifier: GO:0070703
Parent terms: is a mucus layer
Aspect: cellular component
Evidence codes: ISO sequence orthology; ISS sequence or structural similarity

Genes annotated directly (1):
- Muc2 (mucin 2, oligomeric mucus/gel-forming): located in, ISS; ISO
